# H3K9me3_erythroblast_mm9_3

Organism: Mus musculus (genes given as human orthologs)
Source: Harmonizome dataset ENCODE Histone Modification Site Profiles
Set type: histone modification site profile
Association: gene-histone modification site profile associations by modification of histone near gene in cell line
Measurement: histone DNA-binding by ChIP-seq

Genes (594):
A2M, AADACL3, AADACL4, ABCB10, ABCC12, ABCD1, ABCG2, ABHD8, ABRACL, ACP5, ACTB, ACTG1, ACTL6B, ADGRF2P, ADGRF4, ADPRS, ADRA2B, AIRN, AJM1, ALG13, AMMECR1, ANK1, ANKRD55, ANKRD63, ANKRD9,
AP1S2, AP5Z1, APLP1, AR, ARTN, ARX, ASB18, ATE1, ATP11C, ATP8B1, ATRX, AURKC, B3GAT1, BCAP31, BCCIP, BCLAF3, BCOR, BEST1, BGLAP, BICDL1, BOLL, BTNL2, C11orf16, C16orf95, C1QL1,
C1QTNF4, C20orf96, CA2, CACNA1B, CACNG1, CALN1, CAPN10, CAPZA3, CATSPERG, CATSPERZ, CBLN1, CBR3, CCDC177, CCDC7, CCDC71, CCER1, CD40, CD59, CDKN1C, CDR1, CEACAM5, CELSR2, CELSR3, CHIA, CHST7,
CIART, CITED1, CLCN4, CLDN7, CLDN8, CLMB, CNIH3, CNKSR2, COMP, CPEB1, CREB3L3, CSHL1, CSTA, CSTF2, CTCFL, CXCL16, CYB5R1, CYBRD1, CYP11B2, CYP21A2, CYP3A5, CYP46A1, DAPK3, DAZL, DCAF12L1,
DCAF12L2, DDX24, DDX4, DDX43, DHX40, DLG3, DLX1, DLX2, DMC1, DMRTC2, DNAAF6, DNAH8, DNAJB3P, DTD2, DTX4, DUSP9, EDC3, EEF2, EFCAB6, EFCC1, EFNB1, EGR1, ELAVL3, ELF2, ELOB,
ELOVL2, EPHB3, EPN2, ESX1, FABP3, FAM120C, FAM163A, FAM174C, FAM184A, FAM216B, FAT1, FBXO46, FCN1, FGD1, FGD4, FGF11, FGF16, FIGNL2, FMNL3, FMR1, FOSL1, FOXC2, FOXO4, FSHR, FTHL17,
FTMT, G6PD, GALNT4, GALNT6, GCNT4, GIPC3, GIPR, GK2, GML, GNAS, GPC2, GPC3, GPC4, GPR4, GPR50, GPX1, GUCA1B, H1-7, H19, H2AX, H2BC27P, H2BP2, H2BW2, HAPLN2, HCFC1,
HDAC7, HDGFL1, HENMT1, HES5, HMGB3, HMGB4, HMX2, HNRNPA1L2, HS6ST2, HSBP1, HSF4, HSF5, HSPA1A, HSPA1B, HSPA1L, HSPA2, HTATSF1, HUWE1, HYKK, IDH3G, IFI44, IFNA13, IFNAR1, IFT80, IGDCC4,
IGF2R, IGFBP7, IGFL3, IMPACT, IRF2BPL, IRS4, ITM2C, KBTBD6, KBTBD7, KCND1, KCNV2, KCTD14, KDM3B, KIAA0513, KIF2B, KIF3A, KLC3, KLF14, KLHDC8B, KLHL34, KLRA1P, KLRB1, KPLCE, KPNA1, KRT31,
KRT32, KRT33A, KRT34, KRT39, KRTAP11-1, KRTAP12-1, KRTAP12-2, KRTAP13-2, KRTAP16-1, KRTAP19-1, KRTAP19-4, KRTAP19-5, KRTAP21-1, KRTAP22-2, KRTAP24-1, KRTAP4-6, KRTAP6-2, LAS1L, LDOC1, LMO3, LOC100506944, LOC101928761, LOC285423, LONRF3, LRG1,
LRRC30, LTBP2, LUZP4, LY6K, LYPD4, MAB21L2, MACC1, MAEL, MAGEA2, MAGEA5P, MAGEA8, MAGEB17, MAGEB4, MAGED1, MAML2, MAMLD1, MAN1C1, MAP10, MAP7D2, MAST1, MAST3, MCTS2, MECP2, MEG3, MEIOC,
MEPCE, MICU2, MID1IP1, MIR1193, MIR1197, MIR127, MIR132, MIR154, MIR212, MIR323A, MIR326, MIR369, MIR377, MIR409, MIR410, MIR412, MIR431, MIR433, MIR466, MIR4660, MIR494, MIR496, MIR539, MIR541, MIR708,
MIR758, MKRN3, MMP23B, MRM1, MSL3, MTRF1L, MTUS2, MYF5, MYRIP, NAA11, NAA38, NALF2, NBL1, NCOA3, NDN, NDUFA1, NDUFA6, NEXMIF, NGRN, NHS, NHSL2, NKTR, NKX6-1, NLRP2, NLRP5,
NNAT, NOS1, NPAS1, NPHP3, NPTX2, NR2E1, NRXN3, NUDT11, NUP62CL, NXF2, OFCC1, OLFM4, OPLAH, OR10P1, OR10Q1, OR10W1, OR1A1, OR1B1, OR1D2, OR1J2, OR1L6, OR2D3, OR2Z1, OR3A1, OR4D6,
OR56A3, OR56B1, OR56B4, OR5H6, OR6B1, OR6C68, OTUD5, OTUD6A, PABPC1, PABPN1L, PARP12, PCDH19, PCDH8, PCDHA1, PCDHA10, PCDHA12, PCDHA2, PCDHA4, PCDHA5, PCDHA6, PCDHA7, PCDHA8, PCDHA9, PCDHAC1, PCDHAC2,
PCDHB1, PCDHB10, PCDHB11, PCDHB12, PCDHB13, PCDHB14, PCDHB15, PCDHB16, PCDHB17P, PCDHB18P, PCDHB19P, PCDHB2, PCDHB3, PCDHB4, PCDHB5, PCDHB6, PCDHB7, PCDHB8, PCDHGA1, PCDHGA10, PCDHGA11, PCDHGA12, PCDHGA2, PCDHGA3, PCDHGA4,
PCDHGA6, PCDHGA7, PCDHGA8, PCDHGA9, PCDHGB1, PCDHGB2, PCDHGB3, PCDHGB4, PCDHGB5, PCDHGB6, PDCD7, PDHA2, PDK3, PDZD4, PEG10, PEG3, PHF8, PIM1, PLAGL1, PLCE1, PLCZ1, PLEK2, PLK5, PNLIPRP2, PNPLA1,
PODXL2, POGK, POM121L12, POU6F1, PPIA, PPP1R18, PPP1R36, PPP1R3F, PRAF2, PRAMEF20, PROB1, PROP1, PRR23A, PRR30, PSMD14, PTCHD3, PTGES2, PTPRS, RAB33A, RABEP2, RABIF, RADIL, RASL10A, RBBP7, RBM15,
RBM3, RBM46, RBMXL2, RBP3, REG3A, RHBDF1, RIBC1, RLIM, RNF135, RPF2, RPL10L, RPS4Y2, RPS6KA3, RRN3, RTBDN, RTL5, RTL6, RTN4RL1, RUSC1, RYR3, SCGB2B2, SCRT1, SCYL1, SELENON, SERPINA1,
SERPINA12, SERPINA9, SGCE, SH3PXD2A, SIDT1, SIRT5, SLC16A2, SLC16A7, SLC22A13, SLC25A19, SLC25A2, SLC25A5, SLC38A4, SLC5A5, SLC6A8, SMARCA5, SMC1A, SMC4, SNORD37, SNURF, SOHLH2, SOWAHA, SOWAHD, SOX3, SOX30,
SP9, SPAG17, SPEM2, SPSB1, SRRT, SSPN, SSR4, STAG2, STAG3, SULT2A1, SUMO3, SYCE3, SYCP1, SYCP2, SYCP3, TAB3, TAF7, TAF7L, TAF9B, TAPBP, TASOR, TCFL5, TCL1A, TDRD6, TEKT2,
TESMIN, TEX11, TFE3, TIMM10, TKTL2, TLX2, TMC2, TMEM132D, TMEM200B, TMEM270, TMPRSS12, TNNC2, TOLLIP, TOM1L1, TP73, TRANK1, TRHDE, TRIM17, TRIM47, TRIM52, TRIM60, TRIM61, TRIML1, TSC22D3, TSLIG3C,
TSPAN17, TTC14, TUBB4B, UBE2C, UBQLN2, UIMC1, UMOD, UNC13C, UROS, USP26, USP27X, USP28, USP29, USP44, USP9X, VAMP3, VGF, VMA21, VWA5B2, WASF3, XIST, YBX2, YIPF6, YLPM1, ZBTB40,
ZBTB42, ZCCHC3, ZCWPW1, ZFP42, ZFX, ZIC3, ZIM3, ZMYND15, ZNF280D, ZNF569, ZNF616, ZNF711, ZNF764, ZNF773, ZNRF4, ZRANB2, ZRSR2P1, ZXDA, ZXDB
